GO term: negative regulation of hemoglobin biosynthetic process
Species: Rattus norvegicus
Database: Gene Ontology annotations
Description: Any process that stops, prevents, or reduces the frequency, rate or extent of the chemical reactions and pathways resulting in the formation of hemoglobin, an oxygen carrying, conjugated protein containing four heme groups and globin.
Identifier: GO:0046986
Synonyms: down regulation of hemoglobin biosynthetic process; down-regulation of hemoglobin biosynthetic process; downregulation of hemoglobin biosynthetic process; negative regulation of haemoglobin biosynthesis; negative regulation of haemoglobin biosynthetic process; negative regulation of hemoglobin anabolism
Parent terms: is a negative regulation of macromolecule biosynthetic process; is a regulation of hemoglobin biosynthetic process; is a negative regulation of protein metabolic process
Regulates: negatively regulates hemoglobin biosynthetic process
Aspect: biological process
Evidence codes: ISO sequence orthology; ISS sequence or structural similarity

Genes annotated directly (1):
- Eif2ak1 (eukaryotic translation initiation factor 2 alpha kinase 1): involved in, ISS; ISO
